histone H3K36 methyltransferase activity
Homo sapiens, Harmonizome dataset GO Molecular Function Annotations 2023

Catalysis of the reaction: S-adenosyl-L-methionine + histone H3 L-lysine (position 36) = S-adenosyl-L-homocysteine + histone H3 N6-methyl-L-lysine (position 36). This reaction is the addition of a methyl group onto lysine at position 36 of the histone H3 protein. (Gene Ontology, GO_0046975)

Link: http://amigo.geneontology.org/amigo/term/GO:0046975
Set type: molecular function
Association: gene-molecular function associations from curated gene annotations
Measurement: association by literature curation

Genes (13):
NSD1, NSD3, ASH1L, SETD3, PRDM9, SMYD3, SETD2, NSD2, SETD4, SMYD2, SETD5, PRDM7, SETMAR
